# GO0005753 mitochondrial proton transporting atp synthase complex

Organism: Mus musculus
Source: miEAA, miRWalk GO mature

microRNAs (4):
- mmu-miR-181b-5p
- mmu-miR-340-5p
- mmu-miR-34b-5p
- mmu-miR-425-5p
